# regulation of leukocyte migration

Organism: Mus musculus
Source: Gene Ontology annotations
Aspect: biological process
Evidence codes: IEA electronic annotation; IGI genetic interaction; IMP mutant phenotype

Any process that modulates the frequency, rate, or extent of leukocyte migration.

Genes annotated directly (6):
- Ptpn22 (protein tyrosine phosphatase, non-receptor type 22 (lymphoid)): involved in, IMP (occurs in synovial joint; happens during inflammatory response; happens during inflammatory response; occurs in colon) PMID:23871208
- Smpd3 (sphingomyelin phosphodiesterase 3, neutral): acts upstream of or within, IMP PMID:28377412
- Anxa1 (annexin A1): involved in, IMP PMID:12475898
- Crkl (Crk like proto-oncogene, adaptor protein): acts upstream of or within, IGI with Crk PMID:25621495
- Cxcr3 (C-X-C motif chemokine receptor 3): involved in, IEA
- Crk (Crk proto-oncogene, adaptor protein): acts upstream of or within, IGI with Crkl PMID:25621495

Further genes annotated to more specific terms (240):
Aoc3, Chst4, Lgals9, Cd9, Ccl24, Cd47, Capn1, Trp53, Vegfa, Ccr7, Msn, Ptk2, Ptger3, Mif, Fut4, Nbl1, Hoxa7, Lyn, Gas6, Cd99l2, Stk10, Tlr2, Rarres2, Spn, Ednra,
Sell, Csf1, Aif1, Mpp1, C3ar1, Slit2, Adam10, Tnfsf4, Apod, Abl2, Cd99, Trem2, P2ry12, Il33, Adtrp, Dusp1, Ccr1l1, Edn1, Tnfsf18, Ptger4, Il12a, Serpine1, Adam8, Icam1, Ptger2,
Bst1, C1qbp, Dysf, Cxcl12, Csf1r, Il27ra, Itgb3, Selp, Ccl1, Mmp9, Calr, Chst2, Stk39, App, Vegfc, Perp, Ptgdr2, Oxsr1, Tnfsf14, Ccl25, Slc8b1, C5ar1, Cx3cl1, Abl1, Mdk,
Ccl7, Ccl5, Selenok, Nedd9, Gpr15lg, Mrgprb2, Pdgfd, Klrk1, Ptk2b, Ccn3, Gcsam, Cd74, Ccl21b, Ascl2, Dnm1l, Edn2, Creb3, Dock8, Ptprj, Slamf1, Elane, Cxcl10, Gp1ba, Mospd2, Ccl19,
Thbs1, Pycard, Cd200r1, Lrch1, Ccl27a, Lgmn, Sele, Bcr, Zp3, Fadd, Lbp, Hmgb1, Fut9, Rabgef1, Il4, Plvap, Dpp4, Plcb1, Stap1, Itga4, Mst1, Ccr6, Cxcl13, Ninj1, Ptafr,
Cd300a, Itga2, Pgf, Pecam1, Abr, Akt1, Il1r1, Adora1, Rhoa, Aire, Lgals3, Cd69, Edn3, Mapk1, Ager, Fut7, Mapk3, Mcu, Ccl3, St3gal4, Emilin1, Zfp580, Cyp19a1, Dapk2, Ripor2,
Bdkrb1, P2rx4, F7, Ccl20, C5ar2, Ccl21a, Wasl, Il34, Camk1d, Hc, Rac1, Cxcl17, Gdf15, Itga2b, Dsg4, Jam2, Trem1, Fpr2, Xcl1, Cmklr1, Nod2, Nckap1l, Gpsm3, Tnfrsf18, Adora3,
Defb25, Akirin1, Tnfrsf14, Swap70, Ecm1, Vegfb, Ripk3, Ccl12, Pla2g7, Ada, Gcnt1, Ptn, Wnk1, Il1a, Myd88, Ccr2, Trpv4, Lyve1, Gpr18, Tirap, Grem1, Cxcr2, Il23a, Cd81, Il1b,
Spns2, Spi1, Cx3cr1, Padi2, Ano6, Ifnb1, Pawr, Mtus1, F2rl1, Wnt5a, Ccr1, Mmp14, Ppbp, Vegfd, Thbs4, Tgfb1, Tacr1, Tnfaip6, S100a14, Ccl2, Rtn4, Med23, Slamf8, Ccl28, Madcam1,
Thy1, Mstn, Cd200, Rac2, P4hb, Myo1f, Jam3, Tmem102, Mia3, Mmp28, Rin3, Cxcl14, Adam17, Kitl, AI182371

Identifier: GO:0002685
Synonyms: regulation of immune cell migration; regulation of leucocyte migration
Parent terms: is a regulation of immune system process; is a regulation of cell migration
Regulates: regulates leukocyte migration
Child terms with annotated genes: negative regulation of leukocyte migration (52); positive regulation of leukocyte migration (169); regulation of leukocyte chemotaxis (132); regulation of cellular extravasation (47); regulation of mononuclear cell migration (148); regulation of neutrophil migration (53); regulation of eosinophil migration (7)
